Organism: Homo sapiens
Source: Enrichr library ARCHS4 TFs Coexp
Set type: genes whose expression correlates most with the named gene across public RNA-seq samples
Resource: http://amp.pharm.mssm.edu/archs4

Genes (299):
CTNNA2, IRX4, MTCL2, SVOP, KIF1A, LHX2, ZNF462, NALF1, CARMIL3, LINGO1, RP11-629F19.1, GAP43, SVBP, TTBK1, CLIP3, MARCKSL1, KALRN, CNTN2, CHRNB2, NOVA1, AUTS2, MAGED4, SCG3, ANKRD13B, ELAVL4,
CADM4, TCAF1, GPR153, C14orf132, STMN2, PPFIA3, INSM2, CAMTA1, RIMS3, SV2A, APBB1, GAL3ST4, ARHGEF4, TSPAN7, PALM, SCN3B, MAPK8IP2, RTN1, SHF, GDAP1L1, ARNT2, NRN1, RUSC1, DUSP8, MAP2,
SHC2, RUFY3, ATAT1, SSBP3, TMEM163, MAPK8, APC2, ATP1A3, CHRNA4, MEX3A, GDF11, SRGAP3, CNIH2, STMN3, GNAO1, MCF2L, FAM171A2, SOBP, BARHL2, AL353662.1, ZNF618, PAK3, JPT1, CDKN1C, ATP6V1G2,
RAB6B, SLIT1, BMERB1, APLP1, NHLH2, TRIM36, NHLH1, MDGA1, CRMP1, KIAA0408, GPC2, DPYSL5, FXYD6, ADGRG1, PDZD4, GPM6A, RBFOX2, CLVS1, NCAN, B4GALNT4, KIF3C, SORCS2, KIF5C, JPH4, TLCD3B,
NICOL1, XKR7, GNG3, TUBB2A, NAV1, MAP3K9, ELAVL2, MAGED4B, MAP6, NACAD, NKAIN4, TMEM121B, EPB41L1, CAMKV, SIX3, CTXN1, ADAMTS13, DPYSL4, DRAXIN, EBF3, NRXN2, KIF1B, KIF21B, CASTOR3P, PRRT2,
SLC8A2, ARK2C, GNG4, SCRT2, SCRT1, RBP1, KLHL35, NFASC, TMEM63C, NCAM1, GJD2, GDI1, FNDC5, CBFA2T2, SLC17A6, CHST8, POU2F2, IGLON5, ZFTA, PCSK1N, FIMP1, MLLT11, DCC, ISLR2, MAPT,
TUBB3, ST18, NKX6-2, BSN, MPP3, CTNND2, NEUROD4, MAB21L3, HSD11B1L, TTC3, GPR173, SCAMP5, MATCAP1, SCD5, B3GAT1, CELF5, SRRM3, SEMA5B, ZSCAN18, CACNG7, STXBP1, RAB3A, NYAP1, NDRG4, DLL3,
CCDC184, PGM5P2, CDH22, CNTFR, APBA2, ZIC1, FAM219A, PGBD5, UCHL1, FBLL1, NKAIN1, GPR162, SEZ6L2, ELAVL3, GRIK5, KCNQ2, TMEM169, BRSK2, SCN3A, LHX5, PSD2, SOX11, UNC13A, STMN4, TUBB2B,
GRIK2, GDPD1, PCBP4, PRKCG, LRRC55, DRC5, SAMD14, VPS37D, SETBP1, ABAT, JAKMIP2, SYT11, SHISA7, PTPRN2, CELSR3, REEP2, PHF21B, CELF3, DPP6, GARNL3, LHFPL4, DMRTA2, DCLK2, EFS, DNER,
AGAP1, MAST1, PAK5, SBK1, ELFN1, NREP, GABRB3, CAMK2N2, CACNB3, POU3F3, LHX9, CELF4, DPYSL3, CDK5R1, DISP3, ADGRL1, SLITRK1, PTPRD, MAPK8IP1, FEZ1, INA, RCOR2, WNK2, GNG8, EPHA10,
HNRNPA1P40, BRSK1, SEPTIN3, RP11-296O14.1, KLC1, ANK3, TUBA1A, DYNLT4, GNAS, RUNDC3A, MAP1B, AC007881.4, RP11-283C24.2, TBR1, FAM131B, TAGLN3, RND2, IGFBPL1, DLGAP4, DCLK1, RNFT2, UBE2QL1, DTX3, NLGN2, ARHGEF9,
RHBDL3, SRCIN1, GTF2IP1, RPS15AP38, CHD7, L1CAM, DSCAML1, TTC9B, AGPAT4, SLC22A17, CD200, CACNA1B, GSTA4, CELSR2, TMEM178B, UNCX, ASTN1, PRR36, NSG2, ATCAY, ENO2, NMNAT2, RP11-325O24.5, BEX1

Set: MYT1 human tf ARCHS4 coexpression
